Organism: Homo sapiens
Source: Human Phenotype Ontology gene annotations

Genes with this phenotype in their diseases (3):
- AFG2A (AAA ATPase AFG2A): Microcephaly-intellectual disability-sensorineural hearing loss-epilepsy-abnormal muscle tone syndrome (ORPHA:457351, occasional)
- ATP6V0A2 (ATPase H+ transporting V0 subunit a2): Wrinkly skin syndrome (ORPHA:2834, very frequent)
- ATP7B (ATPase copper transporting beta): Wilson disease (OMIM:277900, 4/4)

Phenotype: High nonceruloplasmin-bound serum copper
An increased concentration of non ceruloplasmin bound copper in the blood.
Identifier: HP:0010838
Parent terms: is a Abnormal circulating copper concentration
